Set: 16546165-table5
Species: Homo sapiens
Database: Harmonizome dataset GeneSigDB Published Gene Signatures
Study: PMID:16546165
Link: http://genesigdb.org/genesigdb/signaturedetail.jsp?signatureId=16546165-table5
Set type: PubMedID
Association: gene-PubMedID associations by PubMedID of publication reporting gene signature
Measurement: association by data aggregation

Genes (22):
- EGFR (epidermal growth factor receptor)
- FGFR1 (fibroblast growth factor receptor 1)
- FGFR3 (fibroblast growth factor receptor 3)
- FOXG1 (forkhead box G1)
- FOXJ1 (forkhead box J1)
- FOXJ3 (forkhead box J3)
- KITLG (KIT ligand)
- LFNG (LFNG O-fucosylpeptide 3-beta-N-acetylglucosaminyltransferase)
- MSI1 (musashi RNA binding protein 1)
- MSI2 (musashi RNA binding protein 2)
- NES (nestin)
- NOTCH1 (notch receptor 1)
- NOTCH2 (notch receptor 2)
- NOTCH3 (notch receptor 3)
- NUMB (NUMB endocytic adaptor protein)
- PAX6 (paired box 6)
- PROM1 (prominin 1)
- RBPJ (recombination signal binding protein for immunoglobulin kappa J region)
- SOX2 (SRY-box transcription factor 2)
- SOX3 (SRY-box transcription factor 3)
- SOX6 (SRY-box transcription factor 6)
- SOX8 (SRY-box transcription factor 8)
